Organism: Homo sapiens
Source: miEAA, NPInter mature

microRNAs (34):
hsa-miR-670-3p, hsa-miR-196a-3p, hsa-miR-100-5p, hsa-miR-1265, hsa-miR-3157-5p, hsa-miR-1322, hsa-miR-187-3p, hsa-miR-3154, hsa-miR-200a-3p, hsa-miR-200c-3p, hsa-miR-3120-3p, hsa-miR-548c-3p, hsa-miR-1272, hsa-miR-3143, hsa-miR-569, hsa-miR-1252-5p, hsa-miR-493-3p, hsa-miR-10b-3p, hsa-miR-221-3p, hsa-miR-218-1-3p, hsa-miR-302a-3p, hsa-miR-203a-3p, hsa-miR-548v, hsa-miR-2053, hsa-miR-3121-3p,
hsa-miR-222-3p, hsa-miR-200b-3p, hsa-miR-541-3p, hsa-miR-155-3p, hsa-miR-105-3p, hsa-miR-550a-3p, hsa-miR-466, hsa-miR-10a-3p, hsa-miR-600

microRNA set: SNX4
